# CSRNP1

Organism: Homo sapiens
Source: Harmonizome dataset Pathway Commons Protein-Protein Interactions
Set type: interacting protein
Association: protein-protein associations from low-throughput or high-throughput protein-protein interaction data
Measurement: association by data aggregation

cysteine-serine-rich nuclear protein 1. This gene encodes a protein that localizes to the nucleus and expression of this gene is induced in response to elevated levels of axin. The Wnt signalling pathway, which is negatively regulated by axin, is important in axis formation in early development and impaired regulation of this signalling pathway is often involved in tumors. A decreased level of expression of this gene in tumors compared to the level of expression in their corresponding normal tissues suggests that this gene product has a tumor suppressor function. [provided by RefSeq, Jul 2008] (NCBI Entrez Gene Database, 64651)

Genes (3):
ELAVL1 PPP1CC PPP1CA

Link: http://www.ncbi.nlm.nih.gov/gene/64651
